Orotic acid crystalluria
Homo sapiens, Human Phenotype Ontology gene annotations

Formation of crystals owing to an increased concentration of orotic acid in the urine.

Identifier: HP:0003526
Parent terms: is a Crystalluria

Genes with this phenotype in their diseases (1):
- UMPS (uridine monophosphate synthetase): orotic aciduria (OMIM:258900); Hereditary orotic aciduria (ORPHA:30, very frequent)
